xeroderma pigmentosum group A
Xenopus laevis, Alliance of Genome Resources disease annotations

A xeroderma pigmentosum characterized by involvement of the central and peripheral nervous systems in addition to cutaneous lesions that has material basis in caused by homozygous or compound heterozygous mutation in the XPA gene on chromosome 9q22.

Identifier: DOID:0110843
Synonyms: xeroderma pigmentosum 1; xeroderma pigmentosum complementation group A; xeroderma pigmentosum I; XP1; XPA; XPA-RELATED CONDITION
Parent terms: is a xeroderma pigmentosum
Evidence codes: IEA electronic annotation

Associated genes (1):
- xpa.L (xeroderma pigmentosum, complementation group A L homeolog): implicated via orthology, IEA based on XPA (Hsa)
